Organism: Canis lupus familiaris
Source: Gene Ontology annotations
Aspect: biological process
Evidence codes: IBA biological aspect of ancestor; IEA electronic annotation

Genes annotated directly (3):
- DGAT1 (diacylglycerol O-acyltransferase 1): involved in, IEA
- DGAT2 (diacylglycerol O-acyltransferase 2): involved in, IEA
- FAR1 (fatty acyl-CoA reductase 1): involved in, IEA

Genes annotated directly: involved in, IBA; IEA (5):
ACSL3 ACSL4 FAR2 LOC119869267 THEM5

Further genes annotated to more specific terms (9):
- ELOVL5 (ELOVL fatty acid elongase 5)
- ELOVL7 (ELOVL fatty acid elongase 7)
- ACSL6 (acyl-CoA synthetase long chain family member 6)
- ACOT7 (acyl-CoA thioesterase 7)
- ELOVL3 (ELOVL fatty acid elongase 3)
- ELOVL1 (ELOVL fatty acid elongase 1)
- ACSL5 (acyl-CoA synthetase long chain family member 5)
- ELOVL6 (ELOVL fatty acid elongase 6)
- ELOVL4 (ELOVL fatty acid elongase 4)

GO term: long-chain fatty-acyl-CoA metabolic process
The chemical reactions and pathways involving long-chain fatty-acyl-CoAs, any derivative of coenzyme A in which the sulfhydryl group is in a thioester linkage with a long-chain fatty-acyl group. A long-chain fatty acid has an aliphatic tail containing 13 to 22 carbons.
Identifier: GO:0035336
Synonyms: long-chain fatty acyl CoA metabolic process; long-chain fatty acyl-CoA metabolism
Parent terms: is a fatty-acyl-CoA metabolic process
Child terms with annotated genes: long-chain fatty-acyl-CoA biosynthetic process (8); long-chain fatty-acyl-CoA catabolic process (1)
